# OXALIC ACID

Organism: Homo sapiens
Source: Probes & Drugs

Targets (12):
- ALDH1A1 (aldehyde dehydrogenase 1 family member A1): biochemical pActivity 5.55
- FFP: biochemical pActivity 4.1
- FTL (ferritin light chain): biochemical pActivity 4.45
- HTT (huntingtin): biochemical pActivity 4.85
- KDM4E (lysine demethylase 4E): biochemical pActivity 5.0
- KMT2A (lysine methyltransferase 2A): biochemical pActivity 5.55
- MAPK1 (mitogen-activated protein kinase 1): biochemical pActivity 4.5
- MAPT (microtubule associated protein tau): biochemical pActivity 4.8
- MEN1 (menin 1): biochemical pActivity 5.55
- MITF (melanocyte inducing transcription factor): cellular pActivity 4.87
- NPSR1 (neuropeptide S receptor 1): biochemical pActivity 4.9
- RORC (RAR related orphan receptor C): biochemical pActivity 4.88
